# regulation of response to osmotic stress

Organism: Macaca mulatta
Source: Gene Ontology annotations
Aspect: biological process
Evidence codes: IBA biological aspect of ancestor; IEA electronic annotation

Any process that modulates the rate or extent of the response to osmotic stress.

Genes annotated directly (1):
- MLC1 (modulator of VRAC current 1): involved in, IBA; IEA

Further genes annotated to more specific terms (8):
- CLN3 (CLN3 lysosomal/endosomal transmembrane protein, battenin)
- EFHD1 (EF-hand domain family member D1)
- EPO (erythropoietin)
- LETM1 (leucine zipper and EF-hand containing transmembrane protein 1)
- MICU1 (mitochondrial calcium uptake 1)
- PTGS2 (prostaglandin-endoperoxide synthase 2)
- SLC25A23 (solute carrier family 25 member 23)
- YBX3 (Y-box binding protein 3)

Identifier: GO:0047484
Parent terms: is a regulation of response to stress
Regulates: regulates response to osmotic stress
Child terms with annotated genes: regulation of cellular response to osmotic stress (8); regulation of response to salt stress (4)
